Relations of Homo sapiens C17orf75 in curated interaction databases, through Pathway Commons

C17orf75 interacts with AIFM1 (IntAct/BioGRID) [PMID 28514442, 33961781]; ATG9A (BioGRID) [PMID 34369648]; BCAT1 (BioGRID) [PMID 32296183]; CD80 (BioGRID) [PMID 33961781]; CLEC16A (BioGRID) [PMID 36538041]; CLEC2D (IntAct/BioGRID) [PMID 28514442]; COPS3 (IntAct/BioGRID) [PMID 32296183]; DDHD1 (BioGRID) [PMID 33961781]; DKKL1 (IntAct/BioGRID) [PMID 28514442, 33961781]; DLC1 (IntAct/BioGRID) [PMID 28514442]; DRG1 (BioGRID) [PMID 35271311]; DUSP29 (IntAct/BioGRID) [PMID 32296183]; EGLN3 (BioGRID) [PMID 26972000]; FAM174A (BioGRID) [PMID 33961781]; FAM91A1 (IntAct/BioGRID) [PMID 26186194, 28514442, 33961781]; FAS (IntAct/BioGRID) [PMID 26186194, 28514442, 33961781]; FGF8 (IntAct/BioGRID) [PMID 28514442]; FIS1 (BioGRID) [PMID 33961781]; GLMP (IntAct/BioGRID) [PMID 28514442]; GPNMB (BioGRID) [PMID 33961781]; GPRC5C (IntAct/BioGRID) [PMID 28514442, 33961781]; HLA-DRB5 (BioGRID) [PMID 33961781]; HUWE1 (BioGRID) [PMID 25147182]; LAGE3 (BioGRID) [PMID 33961781]; LHFPL4 (BioGRID) [PMID 33961781].
C17orf75 interacts with LRRN4CL (BioGRID) [PMID 33961781]; MESD (IntAct/BioGRID) [PMID 32296183]; MGARP (BioGRID) [PMID 33961781]; MVK (BioGRID) [PMID 33961781]; NPTN (BioGRID) [PMID 33961781]; NR3C1 (BioGRID) [PMID 31182584]; OGT (BioGRID) [PMID 32994395]; PRNP (BioGRID) [PMID 36543142]; SERPINB2 (BioGRID) [PMID 33961781]; SLC18A1 (IntAct/BioGRID) [PMID 28514442]; SPANXN5 (BioGRID) [PMID 33961781]; STYX (BioGRID) [PMID 27432908]; SV2A (BioGRID) [PMID 33961781]; TFRC (BioGRID) [PMID 34709727]; TNFAIP6 (BioGRID) [PMID 33961781]; TOMM40 (BioGRID) [PMID 31536960]; TOMM5 (BioGRID) [PMID 31536960]; TRIM52 (BioGRID) [PMID 33961781]; TRIM67 (BioGRID) [PMID 36215168]; VDAC1 (BioGRID) [PMID 31536960]; VDAC3 (BioGRID) [PMID 31536960]; WDR11 (IntAct/BioGRID) [PMID 26186194, 28514442, 33961781]; ZRANB1 (BioGRID) [PMID 35944360].